Acromicric dysplasia
Homo sapiens, Enrichr library Rare Diseases AutoRIF ARCHS4 Predictions

Set type: genes associated with a disease
Resource: https://amp.pharm.mssm.edu/geneshot/

Genes (200):
RECK, ZC3H7B, COL6A2, CKAP4, TIMP2, LOXL2, SCARA3, SKI, NEK7, FNDC3B, ISLR, SEC61A1, GPC1, RP11-958N24.1, CIC, LRRC32, AFAP1, ZCCHC24, MYO1C, SPARC, GAS6, CLMP, ITGB1, TRIO, EFEMP2,
NID2, KANK2, TNRC18, H6PD, ITGBL1, ABI3BP, RPS6KA2, FRMD6, ADAMTS2, COPZ2, NUCB1, MYL9, ATP2B4, LAMB1, COL4A2, CD248, CAVIN1, KIRREL1, TEAD1, ELN, SSC5D, COL6A1, LOXL1, LAMA2, IGFBP4,
CRIM1, COL16A1, MRC2, MPRIP, ADAM33, BMP1, BGN, FKBP10, NCKAP5L, EVC, ENG, EHD2, NTN4, SH3PXD2A, NCOR2, FERMT2, NOTCH2, PLXNB2, COL1A1, LTBP2, BCAR1, PTK7, SLC12A4, SLIT3, RRAS,
ALDH1L2, INPPL1, NDST1, ITGA11, HEG1, HTRA1, EMILIN1, MYH9, TAOK2, PXDC1, ZNF469, EPAS1, LTBP4, PCDHGA12, CALD1, LIMS2, ARHGEF17, COL5A1, MMP2, PDGFRB, JCAD, SORBS3, MFGE8, RAB11FIP5, CDC42EP1,
CHPF2, COL6A3, CALU, CCN2, PODN, LOX, FSTL1, SMTN, CHPF, SELENON, ABL1, LAMC1, TSPAN9, ACTN1, PCOLCE, IGFBP7, KIF13A, FLNA, TRAM2, TPM4, LMO7, TNS2, RCN3, TAGLN, CD151,
CTIF, PRRX1, THBS1, TGFB1I1, FBLN5, FBN1, SERPINH1, MYOF, NFIC, MXRA8, MARVELD1, TGFBR2, TLN1, CDH11, C1R, MAP4, MXRA7, VCL, MYLK, COL18A1, TBC1D2B, COL1A2, PARVA, COL12A1, RRBP1,
COL5A2, TNS1, NIBAN2, CREB3L1, MRGPRF, PLOD1, MEGF6, POFUT2, PXDN, SNED1, FBLN2, PDLIM7, CNOT12, CCN1, ADAMTSL1, ADGRA2, HDLBP, FN1, MMP14, SCARF2, LAMB2, CCDC80, COL3A1, ALPK2, CLIC4,
HDAC7, EXT1, CYTH3, DDR2, ZSWIM8, LTBP1, NFATC4, VASN, TRIOBP, LAMA4, LRP1, SYDE1, CDC42BPB, ZBTB47, HSPG2, PIEZO1, ECE1, PLXND1, SLC39A13, MICAL2, SNX33, ATP8B2, NID1, ITGB5, PHLDB1
